Organism: Danio rerio
Source: ZFIN single-gene phenotypes, by affected structure or process
Aspect: biological process

Genes whose perturbation gives this phenotype (1):
- tert (telomerase reverse transcriptase): (increased occurrence) tert<hu3430/hu3430> ZDB-PUB-130709-19

Phenotype: programmed DNA elimination by chromosome breakage
Regulated cleavage of the developing macronuclear genome at a limited number of chromosome breakage sites (CBS). The macronuclear destined segment (MDS) sequence adjacent to the CBS (or separated from it by a BES) receives a macronuclear telomere following chromosome breakage.
Identifier: GO:0031052
Parent terms: is a programmed DNA elimination
